Gene set: IL3RA
Species: Homo sapiens
Database: Harmonizome dataset Pathway Commons Protein-Protein Interactions
Description: interleukin 3 receptor, alpha (low affinity). The protein encoded by this gene is an interleukin 3 specific subunit of a heterodimeric cytokine receptor. The receptor is comprised of a ligand specific alpha subunit and a signal transducing beta subunit shared by the receptors for interleukin 3 (IL3), colony stimulating factor 2 (CSF2/GM-CSF), and interleukin 5 (IL5). The binding of this protein to IL3 depends on the beta subunit. The beta subunit is activated by the ligand binding, and is required for the biological activities of IL3. This gene and the gene encoding the colony stimulating factor 2 receptor alpha chain (CSF2RA) form a cytokine receptor gene cluster in a X-Y pseudoautosomal region on chromosomes X or Y. Alternatively spliced transcript variants encoding distinct isoforms have been found. [provided by RefSeq, Jun 2012] (NCBI Entrez Gene Database, 3563)
Link: http://www.ncbi.nlm.nih.gov/gene/3563
Set type: interacting protein
Association: protein-protein associations from low-throughput or high-throughput protein-protein interaction data
Measurement: association by data aggregation

Genes (42):
- AKT1 (AKT serine/threonine kinase 1)
- AKT2 (AKT serine/threonine kinase 2)
- AKT3 (AKT serine/threonine kinase 3)
- CDC25A (cell division cycle 25A)
- CDK1 (cyclin dependent kinase 1)
- CISH (cytokine inducible SH2 containing protein)
- CSF2 (colony stimulating factor 2)
- CSF2RB (colony stimulating factor 2 receptor subunit beta)
- EPOR (erythropoietin receptor)
- FOXP1 (forkhead box P1)
- FYN (FYN proto-oncogene, Src family tyrosine kinase)
- GNA12 (G protein subunit alpha 12)
- GRB2 (growth factor receptor bound protein 2)
- HRAS (HRas proto-oncogene, GTPase)
- IL3 (interleukin 3)
- IRS1 (insulin receptor substrate 1)
- IRS2 (insulin receptor substrate 2)
- JAK1 (Janus kinase 1)
- JAK2 (Janus kinase 2)
- JAK3 (Janus kinase 3)
- LNX1 (ligand of numb-protein X 1)
- NCK1 (NCK adaptor protein 1)
- NR0B2 (nuclear receptor subfamily 0 group B member 2)
- PDPK1 (3-phosphoinositide dependent protein kinase 1)
- PIK3CA (phosphatidylinositol-4,5-bisphosphate 3-kinase catalytic subunit alpha)
- PIK3CB (phosphatidylinositol-4,5-bisphosphate 3-kinase catalytic subunit beta)
- PIK3R1 (phosphoinositide-3-kinase regulatory subunit 1)
- PLCG1 (phospholipase C gamma 1)
- PPP1CC (protein phosphatase 1 catalytic subunit gamma)
- PRKACA (protein kinase cAMP-activated catalytic subunit alpha)
- PRKACB (protein kinase cAMP-activated catalytic subunit beta)
- PRKACG (protein kinase cAMP-activated catalytic subunit gamma)
- SAE1 (SUMO1 activating enzyme subunit 1)
- SGK2 (serum/glucocorticoid regulated kinase 2)
- SHC1 (SHC adaptor protein 1)
- SLA2 (Src like adaptor 2)
- SOS1 (SOS Ras/Rac guanine nucleotide exchange factor 1)
- SOS2 (SOS Ras/Rho guanine nucleotide exchange factor 2)
- STAT5A (signal transducer and activator of transcription 5A)
- STAT5B (signal transducer and activator of transcription 5B)
- TEC (tec protein tyrosine kinase)
- VAV1 (vav guanine nucleotide exchange factor 1)
